# NADPH dehydrogenase activity

Organism: Macaca mulatta
Source: Gene Ontology annotations
Aspect: molecular function
Evidence codes: IEA electronic annotation

Catalysis of the reaction: NADPH + H+ + acceptor = NADP+ + reduced acceptor.

Genes annotated directly (1):
- PYROXD1 (pyridine nucleotide-disulphide oxidoreductase domain 1): enables, IEA

Further genes annotated to more specific terms (8):
- ADH4 (alcohol dehydrogenase 4 (class II), pi polypeptide)
- CBR4 (carbonyl reductase 4)
- CRYZ (crystallin zeta)
- ERICH3 (glutamate rich 3)
- RTN4IP1 (reticulon 4 interacting protein 1)
- TP53I3 (tumor protein p53 inducible protein 3)
- VAT1 (vesicle amine transport 1)
- VAT1L (vesicle amine transport 1 like)

Identifier: GO:0003959
Parent terms: is a oxidoreductase activity, acting on NAD(P)H
Child terms with annotated genes: quinone reductase (NADPH) activity (6); NADPH dehydrogenase (quinone) activity (3)
